# PMC10539319__F3

Organism: Homo sapiens
Source: Harmonizome dataset PFOCR Pathway Figure Associations 2024
Set type: pathway
Association: protein-pathway associations extracted from figures in published literature
Measurement: association by literature curation

Testicular iron metabolism and ferroptosis (Pathway Figure Optical Character Recognition, )

Genes (11):
RNF217, NQO1, FTL, LPCAT3, SLC7A11, NCOA4, TF, CP, SLC39A14, GPX4, ACSL4

Study: PMC10539319
Link: https://pfocr.wikipathways.org/figures/PMC10539319__F3.html
